medium-chain fatty acid catabolic process
Gallus gallus, Gene Ontology annotations

The chemical reactions and pathways resulting in the breakdown of a medium-chain fatty acid. A medium-chain fatty acid has an aliphatic tail containing 6 to 12 carbons.

Identifier: GO:0051793
Synonyms: medium chain fatty acid catabolic process; medium chain fatty acid catabolism; medium-chain fatty acid breakdown; medium-chain fatty acid catabolism; medium-chain fatty acid degradation
Parent terms: is a fatty acid catabolic process; is a medium-chain fatty acid metabolic process
Aspect: biological process
Evidence codes: IBA biological aspect of ancestor; IEA electronic annotation

Genes annotated directly (1):
- LOC121108947 (medium-chain specific acyl-CoA dehydrogenase, mitochondrial): involved in, IBA; IEA

Genes annotated directly: involved in, IBA (4):
A0A8V0XAT8, ABHD1, ABHD2, ABHD3
